Set: negative regulation of apoptotic process
Species: Homo sapiens
Database: Harmonizome dataset GO Biological Process Annotations 2023
Description: Any process that stops, prevents, or reduces the frequency, rate or extent of cell death by apoptotic process. (Gene Ontology, GO_0043066)
Link: http://amigo.geneontology.org/amigo/term/GO_0043066
Set type: biological process
Association: gene-biological process associations from curated gene annotations
Measurement: association by literature curation

Genes (483):
NTRK2, SOCS2, PRDM9, SOX9, HSPD1, RETREG1, TENT5B, FANK1, CDK1, IL2RB, CD44, BNIP1, PRDX5, DDAH2, UBE2Z, KLHL20, BARD1, HSPA5, PKHD1, NKX2-5, PDPN, KDM2B, IL27RA, KLF4, CCL2,
HMGA2, ANXA4, FZD3, GRK5, TMBIM6, BDNF, ATF5, HDAC3, SHC1, TMBIM1, BABAM2, CDKN2D, HCK, THOC6, NOTCH1, TNFAIP8, MMP9, TP53, TMEM14A, CIB1, SPHK1, NTF3, SFN, RELA, PHB2,
NPM1, IL6, PDCD10, DDX3X, ANGPT1, NKX2-6, MAD2L1, MDK, MTRNR2L2, MCL1, MT3, MTRNR2L9, PPARGC1A, BMP4, MTRNR2L1, ASAH2, NTSR1, TSLP, IL31RA, NAA35, RPS6KB1, DDRGK1, IFIT3, NR1H4, DNAJA1,
MTRNR2L11, CNTFR, MTRNR2L5, AKT2, IL4, MAPK8IP2, API5, BCL2L2, FLT4, ZNF16, CLEC5A, FZD9, GCG, TFAP2A, PSEN1, VDAC1, MYDGF, AATF, ARHGAP21, DNAJC3, PTMA, NOTCH2, SH3RF2, MEF2C, RAF1,
AMH, DKK1, PTRH2, RPS3A, C8orf17, MERTK, SH3RF1, SEMA4D, NME2, PAGE4, LRP2, HAX1, CAPN3, POU4F1, PTK2B, GPX1, PROK2, DAB2, AVP, MYC, AZU1, CD40LG, THBS1, ZC3H12A, UFM1,
AXL, AQP1, PAX2, EGFR, OXSR1, ANXA1, PSMD10, ARAF, XIAP, F2R, PTMS, GDNF, OPA1, MAEA, GATA4, CLN3, PLAUR, CIDEA, BCL2, CBX4, PRKDC, IGBP1, GRN, GCLC, CFL1,
APIP, BIRC5, PA2G4, PIK3R1, CD74, PRKCH, FCMR, MLST8, ERCC5, SOD2, PRDX2, MYO18A, LTK, PTPRZ1, ZNF304, NCKAP1L, PIM1, CAT, FFAR4, IL7, VSTM2L, CARD16, FAIM2, NAT8B, PCID2,
CSNK2A1, SIRT1, CD28, MAZ, SMAD6, SHH, BIRC6, HSP90B1, BIRC2, FHL2, ZFAND6, TFAP2B, ARHGDIA, BNIP3, BNIP3L, DPEP1, CASP2, CEACAM6, TAF9, PRELID1, HIPK3, POU3F4, SUPV3L1, GHRL, FXN,
LAMTOR5, HDAC2, SOD1, ERBB4, FOXE3, TXNDC5, LSM8, PLK3, SERPINB9, BIRC7, IGF1R, BCL3, PIDD1, SET, MDM2, ANXA5, NDNF, CARD14, DHRS2, VTCN1, BCL2L1, PROC, PRKCD, AGAP2, IFI6,
HTATIP2, IL6ST, MAP4K4, TCIM, PRAP1, DNAJA3, BCL2A1, NAIP, WNT5A, ITGB1, DFFA, CNTF, CTNNB1, GLO1, GPRASP3, TNFSF18, VEGFA, PHIP, MTRNR2L6, USP47, MAPK8, CRYAB, FGF20, CRIPTO, BAG3,
PSEN2, KHDC3L, PARK7, CD38, PRKCA, SIX4, SNX6, TMIGD1, APOH, PTK2, BFAR, NTF4, ANGPT4, AVEN, SETX, MSH2, MAGEA3, ALOX12, BCL2L10, NFKB1, FOXQ1, PAX7, MTRNR2L4, TAX1BP1, TNFRSF6B,
GSTP1, LAMP3, MRE11, ISL1, ITGA5, PPIF, PAK2, NOL3, CFLAR, CSNK2A2, FATE1, MAPKAP1, ANGPTL4, BIRC3, NAA16, LEF1, MPO, HSPB1, SNAI2, TBX3, RPL10, MTDH, SRC, CLU, FSTL1,
TLE1, FKBP8, NTRK1, HSPA1B, HTR2B, BNIP2, ARL6IP1, RICTOR, PRR5, KDR, MTRNR2L3, ANKLE2, MALT1, GOLPH3, HYPK, PRKCG, PRKCI, BAG1, LGMN, MTRNR2L10, GSK3B, MGMT, PRKAA1, ATAD3A, MAP2K5,
MTRNR2L13, PIM3, FABP1, PPT1, DLL1, SON, HNRNPK, TRIAP1, IER3, CTSH, CBL, STIL, NFATC4, GATA1, YME1L1, IGF1, NUP62, KIF14, CCND2, RPS6KA3, MAG, TNFRSF10D, ERBB2, HGF, COPS5,
TNF, PRLR, HIGD2A, SPRY2, TYRO3, XBP1, ADAM8, CD27, HSPA9, TJP1, CX3CL1, ASNS, CPEB4, RASA1, HDAC1, WNT1, CITED1, GAS6, TSC22D1, BAG4, ERBB3, FNIP1, YAP1, MAGEA4, PLK1,
TAF9B, IL10, NUGGC, FOXB1, HIGD1A, ALB, TBX1, PRAME, DSTYK, EVI2B, DHCR24, CIAPIN1, VIP, CAV1, IL2, ARF4, MTRNR2L8, SCX, PIM2, YWHAZ, GATA6, CRLF1, TGFB3, SEMA3E, TCL1A,
HCLS1, PRKN, LTF, LACRT, ITCH, RB1, SMAD5, MED1, CLCF1, PLA2G3, BRAF, AHI1, BIRC8, HSPA1A, RPS6KA1, CRYAA, SIX1, OPN3, PRKAA2, VHL, PDK4, TREM2, NIBAN2, GRINA, FMN2,
RHBDD1, FOXO1, APOE, SIAH2, KRT18, SFRP1, TOX3, LIG4, MTRNR2L7, PLK2, MIEN1, MTRNR2L12, QARS1, RNF157, CX3CR1, WT1, FLNA, CEACAM5, CITED2, FAS, PIK3CA, EGR3, HMGN5, PRDX3, NR4A2,
ZNF830, SOCS3, MAPK8IP3, SOX8, COMP, AREL1, WDR73, TPT1, NUPR1, HPN, MTOR, NGF, ZNF268, WFS1, AKT1, DNAJB6, PINK1, RNF144B, SNCA, WNK3, UNC5B, NUAK2, POU3F3, GREM1, TMBIM4,
NRBP2, NAA15, PIK3R3, FIGNL1, ASCL1, TFRC, TEK, RIPK1
